Organism: Rattus norvegicus
Source: Rat Genome Database disease ontology annotations
Evidence codes: EXP inferred from experiment; IDA direct assay; IEP expression pattern; IMP mutant phenotype; ISO sequence orthology

Genes annotated directly (225):
- Tbx1: IEP PMID:24817956
- G6pd: ISO from CTD PMID:4794122
- Tgfb1: ISO from CTD PMID:10469268
- Zfp644: ISO from CTD PMID:36052886
- Lrp2: ISO from CTD PMID:29286200
- Tlr4: ISO PMID:16638912; ISO PMID:22655058; ISO from CTD PMID:29286200 | treatment, IDA PMID:22266601
- Ambp: ISO from CTD PMID:28885000; ISO PMID:8963945
- Il18: ISO PMID:11342578
- Csf1r: ISO PMID:23143303
- Ptger4: treatment, IDA PMID:16871242
- Tf: ISO from CTD PMID:28885000
- Ocln: ISO from CTD PMID:19766176
- Bax: ISO from CTD PMID:20623750 | treatment, IEP PMID:20037173
- Ddit3: IEP PMID:15476864
- Mpo: IDA PMID:19793022; ISO from CTD PMID:20623750; ISO PMID:22739978
- Mir151: ISO from CTD PMID:30682439
- Egln3: IEP PMID:19349364
- Hspa8: IEP PMID:14966137
- Gsk3b: ISO from CTD PMID:22785175
- Hdac2: treatment, ISO PMID:22933299
- Mir30a: ISO from CTD PMID:30682439
- Bad: treatment, IEP PMID:20037173
- Muc20: ISO PMID:14565953
- Tff3: ISO from CTD PMID:23052191
- Igf1: ISO from CTD PMID:7540432
- Ar: IEP PMID:24503548
- Vegfa: ISO from CTD PMID:20943766
- Hipk1: ISO from CTD PMID:36052886
- Ghrl: ISO PMID:19625378
- Igfbp1: ISO from CTD PMID:7540432
- Nos3: IEP PMID:28947737; ISO from CTD PMID:9788586
- Pkd2: IEP PMID:12089381
- Gatm: IEP PMID:2752493
- Ptafr: treatment, IMP PMID:2538527
- Azgp1: disease progression, ISO PMID:23849457
- Hdac3: IEP PMID:21416250
- Mfn1: IEP PMID:26480480
- Ager: ISO PMID:21811803
- Pomc: ISO from CTD PMID:17216604
- Hgf: exacerbates, IMP PMID:18824844
- Igg-2a (gamma-2a immunoglobulin heavy chain): EXP from CTD PMID:28885000
- Procr: treatment, IEP PMID:23807243
- C3: ISO from CTD PMID:28885000
- Gata6: ISO from ClinVar PMID:25741868
- Tlr2: ISO PMID:22655058; ISO from CTD PMID:29286200
- Nfe2l2: ISO from CTD PMID:24958931 | treatment, IEP PMID:24291173
- Bdkrb2: ISO from CTD PMID:24975837
- Dll4: ameliorates, ISO PMID:19828677
- Cyp3a23-3a1: EXP from CTD PMID:20623750
- Mir146b: ISO from CTD PMID:30682439
- Ppargc1a: ISO PMID:21881206
- Pparg: ISO from CTD PMID:20623750 | treatment, IDA PMID:17494862
- Mcoln1: ISO from CTD PMID:38097005
- Ren (renin): exacerbates, ISO PMID:30407370
- Epas1: treatment, IDA PMID:16762988
- Tp53: ISO from CTD PMID:20603111
- Gpx3: ISO PMID:36583727
- Plat: ISO PMID:9767551
- Cyp2e1: treatment, IEP PMID:24412858; IEP PMID:24717297
- Ifi35: ISO from CTD PMID:40654249
- Fn1: IEP PMID:11768240; IEP PMID:12884040
- Cxcl1: ISO PMID:21677145
- Mtor: IMP PMID:23022334
- Ugt1a9: ISO from CTD PMID:20623750
- Fas: ISO PMID:21374789
- Mir423 (microRNA 423): disease progression, ISO PMID:32984995
- Slc22a12: ISO from CTD PMID:14655203
- Casp1: IMP PMID:16557226
- Hif1a: IEP PMID:15673301; IEP PMID:18593636 | treatment, IDA PMID:16762988
- Edn1: ISO PMID:19967049; ISO from CTD PMID:9788586
- Gpx4: treatment, IEP PMID:29548851
- Gsr: IEP PMID:1870354; ISO PMID:22286819
- Lrg1: ISO from CTD PMID:34677723
- Il20: ISO from CTD PMID:18496552
- Igf1r: IEP PMID:9767523
- Nqo1: ISO from CTD PMID:26723870 | treatment, IEP PMID:28230744
- Gsta1: ISO from CTD PMID:28885000
- Cyp1a1 (cytochrome P450, family 1, subfamily a, polypeptide 1): treatment, ISO PMID:18495746; ISO PMID:19890363
- Mir140: ISO from CTD PMID:30682439
- Sirt1: ISO from CTD PMID:21416250 | severity, IEP PMID:21416250
- Ace (angiotensin I converting enzyme): treatment, IMP PMID:24502693
- Alad: IEP PMID:19484701
- Parp1: ISO PMID:21884784
- Fat1: ISO from ClinVar PMID:25741868
- Ccr5: ISO from CTD PMID:26055553
- Yars1: ISO from ClinVar PMID:27633801
- Cyp27b1: IDA PMID:6223803
- Hdac5: IEP PMID:21416250 | treatment, ISO PMID:22933299
- Col4a4: ISO from ClinVar PMID:25741868
- Hmox1: ISO from CTD PMID:21048024 | treatment, IMP PMID:23807243
- Jak2: treatment, ISO PMID:31250048
- Ephx2: ISO from CTD PMID:26165641
- Cd46: ISO from ClinVar PMID:25741868
- Gc (vitamin D binding protein): ISO from CTD PMID:28885000
- Nes: IEP PMID:24503548
- Slc22a1: treatment, IDA PMID:22414646
- Cdan1: ISO from ClinVar PMID:25741868
- mt-Atp6 (ATP synthase 6, mitochondrial): ISO from ClinVar PMID:25741868
- Il10: ISO from CTD PMID:18460982
- Tlr9: ISO PMID:23548820
- Met: IEP PMID:17940345
- Ndufb8 (NADH:ubiquinone oxidoreductase subunit B8): IEP PMID:22160772
- Cyp1a2: treatment, ISO PMID:18495746; ISO PMID:23981375
- Adrb2: IEP PMID:14747378; IMP PMID:19020966; ISO PMID:14747378 | treatment, ISO PMID:19887504
- Nppa: IEP PMID:22209992; ISO from CTD PMID:1825077
- Alb: ISO from CTD PMID:2048579
- Fga: IEP PMID:15805072
- Ins2: ISO from CTD PMID:12243603
- Wt1: ISO from ClinVar PMID:28492532
- Thbd: ISO PMID:17804460 | treatment, IDA PMID:19176699
- Dgke: ISO from ClinVar PMID:23274426
- Cftr: ISO from ClinVar PMID:12955726
- Amn (amnion associated transmembrane protein): ISO from CTD PMID:20514524
- Uts2r: IMP PMID:15146030
- Crp (C-reactive protein): IEP PMID:22551254; ISO PMID:22694718
- Bcl2l1: IEP PMID:20037173
- Nppb: IEP PMID:22209992; ISO PMID:23192919; ISO PMID:23415693; 1 more
- Atp5f1b: ISO from CTD PMID:25666834
- Spp1: ISO from CTD PMID:11274264; ISO PMID:22863853
- Anxa1: treatment, IDA PMID:22101490
- Slc11a1: ISO from CTD PMID:20623750
- Mir143: ISO from CTD PMID:30682439
- Mir99a: ISO from CTD PMID:30682439
- Lcn2: IEP PMID:23683031; ISO from CTD PMID:20623750; ISO PMID:23336369; 1 more
- Orm1: ISO from CTD PMID:28885000
- Fstl1: ISO from CTD PMID:20861081
- A2m: ISO from CTD PMID:23052191
- Kng1: ISO from CTD PMID:3015452
- Egf: IEP PMID:11340354; ISO PMID:20482449
- Bcl2: IEP PMID:20037173
- Mir10a: ISO from CTD PMID:30682439
- Tnfrsf12a: ISO from CTD PMID:23052191
- Tsc1: ISO from ClinVar PMID:25741868
- Hpx: ISO from CTD PMID:28885000
- Mug1: ISO from CTD PMID:28885000
- Tgfa: IEP PMID:11340354
- Tnf: ISO from CTD PMID:16595132 | susceptibility, ISO PMID:21150875
- Wnt4: IDA PMID:12707392
- Cd44: ISO from CTD PMID:23052191
- Sod1: ISO from CTD PMID:28885000
- Mir486: ISO from CTD PMID:30682439
- Mthfr: ISO from CTD PMID:17387702
- Tgfbr1: ISO from CTD PMID:34677723
- Serpinc1: ISO PMID:26108065
- B2m: IEP PMID:19536607; ISO from CTD PMID:22005293
- Mir122: ISO from CTD PMID:30682439
- Avpr1a: IMP PMID:17347933
- Slc34a1: disease progression, ISO PMID:19729856
- Hspa1b: ISO from CTD PMID:12690470
- Il1b: IDA PMID:22750969; IEP PMID:22659586; ISO PMID:21677145; 1 more
- Capn1: treatment, IEP PMID:24158126
- Slc22a19: ISO from CTD PMID:23649842
- Lgals3: IEP PMID:10980121
- Hp: IEP PMID:19270397; ISO from CTD PMID:28885000
- Icam1 (intercellular adhesion molecule 1): treatment, IEP PMID:22659586
- Cfi: ISO from ClinVar
- Ccl3: ISO PMID:20482449
- Ptgs2: IMP PMID:21893983
- Clu: IEP PMID:22581811; ISO from CTD PMID:20118187
- Myc: susceptibility, ISO PMID:23228991
- Egfr: IEP PMID:11340354; ISO from CTD PMID:14638913
- Havcr1: IEP PMID:23683031; ISO from CTD PMID:20118187; ISO PMID:23019274; 1 more
- Cdkn1b: IEP PMID:16557226
- Klk1: ISO from CTD PMID:18227104
- Gfer: IEP PMID:20030531; ISO from CTD PMID:20030531 | treatment, IDA PMID:20030531
- Ccl11: ISO PMID:22778179
- Mir494: ISO PMID:23160513
- Tnfrsf1a: ISO PMID:12023385; ISO PMID:12500222; ISO PMID:18074478 | susceptibility, ISO PMID:21150875
- Gpnmb: ISO from CTD PMID:23052191
- Cp: ISO from CTD PMID:28885000
- Plg: ISO from CTD PMID:28885000
- Epo (erythropoietin): ISO from CTD PMID:21847101 | treatment, ISO PMID:22209169; ISO PMID:22235348
- Mir30d: ISO from CTD PMID:30682439
- Alox5 (arachidonate 5-lipoxygenase): IMP PMID:19194548
- Cyp2d4: ISO from CTD PMID:19814645
- Fis1: IEP PMID:26480480
- Mb: IDA PMID:9822635; ISO PMID:23497406; ISO PMID:37175528 | treatment, IEP PMID:20133658
- Il1rn: ISO PMID:14610321; ISO PMID:16259926; ISO PMID:16763508
- Avp: ISO from CTD PMID:2139164
- Gpt (glutamic--pyruvic transaminase): treatment, IEP PMID:22209169
- Gas6: ISO from CTD PMID:19564549
- Ece1: IEP PMID:10073607; IMP PMID:11043448
- Ahsg: ISO from CTD PMID:28885000
- Arg2: IEP PMID:12371970
- Got2: IEP PMID:23924727
- Ugt1a1: ISO from CTD PMID:3864191
- Nos2 (nitric oxide synthase 2): ISO from CTD PMID:9810145
- Cct7: ISO from CTD PMID:31825490
- Mir26a1: ISO from CTD PMID:30682439
- Mir25: ISO from CTD PMID:30682439
- Hexb: ISO from CTD PMID:22005293
- Proc: treatment, ISO PMID:19092124
- Cst3 (cystatin C): ISO from CTD PMID:22005293
- Tnfrsf1b (TNF receptor superfamily member 1B): ISO PMID:12500222; ISO PMID:12865254; ISO PMID:18074478
- Mirlet7i: ISO from CTD PMID:30682439
- Nfkb1 (nuclear factor kappa B subunit 1): ISO from CTD PMID:29286200
- Scgb1a1: IEP PMID:18824919
- Arg1: IEP PMID:12371970
- Cyp2c6: ISO from CTD PMID:19814645
- Mir3473: EXP from CTD PMID:30682439
- Ugt2b: EXP from CTD PMID:35678542
- Rb1: IEP PMID:19428114
- Hmgcr (3-hydroxy-3-methylglutaryl-CoA reductase): ISO PMID:16557230
- Slc22a2: IEP PMID:18612803 | susceptibility, ISO PMID:19625999 | treatment, IDA PMID:22414646
- Ccl5: ISO PMID:19508392
- Il6: ISO PMID:18074478; ISO from CTD PMID:21570986
- Mir23a: ISO from CTD PMID:30682439
- Gstp1: ISO from CTD PMID:20623750; ISO PMID:20798258
- Mir148a: ISO from CTD PMID:30682439
- Nos1: IEP PMID:14531809
- Mir152: ISO from CTD PMID:32583487
- Xdh: treatment, IDA PMID:19628223; IDA PMID:22571266; ISO PMID:18539378
- Il1a: ISO PMID:21716595
- Mir192: ISO from CTD PMID:30682439
- Csf1 (colony stimulating factor 1): ISO PMID:23143303
- Gstm2 (glutathione S-transferase mu 2): ISO from CTD PMID:20623750
- Ttr: ISO from CTD PMID:28885000
- Cyp1b1: ISO from CTD PMID:35678542
- Egln1: IEP PMID:19349364
- Hbegf: IEP PMID:11340354; ISO from CTD PMID:7635938
- Serpina1: ISO from CTD PMID:28885000
- Rapgef3: ISO from CTD PMID:21745194
- Rup2: EXP from CTD PMID:28885000
- Hes1 (hes family bHLH transcription factor 1): IEP PMID:24325066; IEP PMID:24397211
- Afm: ISO from CTD PMID:28885000

Further genes annotated to more specific terms (121):
- Adam17 (ADAM metallopeptidase domain 17)
- Gstm1 (glutathione S-transferase mu 1)
- Atm (ATM serine/threonine kinase)
- Adm (adrenomedullin)
- Pdgfa (platelet derived growth factor subunit A)
- Eng (endoglin)
- Aldh2 (aldehyde dehydrogenase 2 family member)
- Mir30e (microRNA 30e)
- Elane (elastase, neutrophil expressed)
- Ddr1 (discoidin domain receptor tyrosine kinase 1)
- Ak4 (adenylate kinase 4)
- Ccn2 (cellular communication network factor 2)
- Cxcl2 (C-X-C motif chemokine ligand 2)
- Pdgfb (platelet derived growth factor subunit B)
- Fgb (fibrinogen beta chain)
- Ctla4 (cytotoxic T-lymphocyte-associated protein 4)
- Sell (selectin L)
- Cxcr2 (C-X-C motif chemokine receptor 2)
- Suz12 (SUZ12 polycomb repressive complex 2 subunit)
- Peg10 (paternally expressed 10)
- H2ax (H2A.X variant histone)
- Has2 (hyaluronan synthase 2)
- Aco1 (aconitase 1)
- Apoa1 (apolipoprotein A1)
- Ace2 (angiotensin converting enzyme 2)
- Ogg1 (8-oxoguanine DNA glycosylase)
- Il12b (interleukin 12B)
- Fcgr1a (Fc gamma receptor 1A)
- Hyal2 (hyaluronidase 2)
- Cd14 (CD14 molecule)
- Lep (leptin)
- Pax2 (paired box 2)
- Mmp3 (matrix metallopeptidase 3)
- Has1 (hyaluronan synthase 1)
- Sod2 (superoxide dismutase 2)
- Zfp667 (zinc finger protein 667)
- Col1a1 (collagen type I alpha 1 chain)
- Fgg (fibrinogen gamma chain)
- Map3k5 (mitogen-activated protein kinase kinase kinase 5)
- Kmt2a (lysine methyltransferase 2A)
- Bdkrb1 (bradykinin receptor B1)
- Bmi1 (BMI1 proto-oncogene, polycomb ring finger)
- Nox1 (NADPH oxidase 1)
- Fabp1 (fatty acid binding protein 1)
- Drd3 (dopamine receptor D3)
- Adamts1 (ADAM metallopeptidase with thrombospondin type 1 motif, 1)
- Acta1 (actin, alpha 1, skeletal muscle)
- Ifng (interferon gamma)
- Serpine1 (serpin family E member 1)
- Faslg (Fas ligand)
- Hsf1 (heat shock transcription factor 1)
- Bmp7 (bone morphogenetic protein 7)
- Adipoq (adiponectin, C1Q and collagen domain containing)
- Stat6 (signal transducer and activator of transcription 6)
- Mmp7 (matrix metallopeptidase 7)
- Map1lc3a (microtubule-associated protein 1 light chain 3 alpha)
- Nog (noggin)
- F3 (coagulation factor III, tissue factor)
- Muc1 (mucin 1, cell surface associated)
- C5<em1Caob>
- Cyp19a1 (cytochrome P450, family 19, subfamily a, polypeptide 1)
- Anxa5 (annexin A5)
- Akr1a1 (aldo-keto reductase family 1 member A1)
- Casp12 (caspase 12)
- Plau (plasminogen activator, urokinase)
- Tfpi (tissue factor pathway inhibitor)
- Vwf (von Willebrand factor)
- Cs (citrate synthase)
- Apaf1 (apoptotic peptidase activating factor 1)
- Cfh (complement factor H)
- Rnls (renalase, FAD-dependent amine oxidase)
- Src (SRC proto-oncogene, non-receptor tyrosine kinase)
- Tek (TEK receptor tyrosine kinase)
- Daxx (death-domain associated protein)
- Cd40 (CD40 molecule)
- Hyal1 (hyaluronidase 1)
- Mir146a (microRNA 146a)
- Cfb (complement factor B)
- Serpinc1<em2Mcwi>
- Col3a1 (collagen type III alpha 1 chain)
- Mapk8 (mitogen-activated protein kinase 8)
- Adam2 (ADAM metallopeptidase domain 2)
- Casp3 (caspase 3)
- Eed (embryonic ectoderm development)
- Mir188 (microRNA 188)
- Fgfr2 (fibroblast growth factor receptor 2)
- Acvr2b (activin A receptor type 2B)
- Ppara (peroxisome proliferator activated receptor alpha)
- Six2 (SIX homeobox 2)
- Pdgfrb (platelet derived growth factor receptor beta)
- Kl (Klotho)
- Shh (sonic hedgehog signaling molecule)
- Vcam1 (vascular cell adhesion molecule 1)
- Hsp90b1 (heat shock protein 90 beta family member 1)
- Calca (calcitonin-related polypeptide alpha)
- Becn1 (beclin 1)
- Bnip3 (BCL2 interacting protein 3)
- Ezh2 (enhancer of zeste 2 polycomb repressive complex 2 subunit)
- C5 (complement C5)
- Ep300 (EP300 lysine acetyltransferase)
- Ikbkb (inhibitor of nuclear factor kappa B kinase subunit beta)
- Glo1 (glyoxalase 1)
- Cited1 (Cbp/p300 interacting transactivator with ED-rich tail 1)
- Ciita (class II, major histocompatibility complex, transactivator)
- Casp7 (caspase 7)
- Nr4a1 (nuclear receptor subfamily 4, group A, member 1)
- Fos (Fos proto-oncogene, AP-1 transcription factor subunit)
- Ptgis (prostaglandin I2 synthase)
- Mir320a (microRNA 320a)
- Ccl2 (C-C motif chemokine ligand 2)
- Dhfr (dihydrofolate reductase)
- Itgb2 (integrin subunit beta 2)
- Hspa5 (heat shock protein family A (Hsp70) member 5)
- Mc1r (melanocortin 1 receptor)
- Inhbb (inhibin subunit beta B)
- Pdgfra (platelet derived growth factor receptor alpha)
- Gstt1 (glutathione S-transferase theta 1)
- Hsp90aa1 (heat shock protein 90 alpha family class A member 1)
- Prnp (prion protein)
- Ccn1 (cellular communication network factor 1)
- Kcnj11 (potassium inwardly-rectifying channel, subfamily J, member 11)

Disease: acute kidney failure
Abrupt reduction in kidney function. Acute kidney injury encompasses the entire spectrum of the syndrome including acute kidney failure; ACUTE KIDNEY TUBULAR NECROSIS; and other less severe conditions.
Identifier: DOID:3021
Synonyms: acute kidney failures; Acute Kidney Injuries; Acute Kidney Injury; Acute Kidney Insufficiencies; Acute Kidney Insufficiency; Acute Renal Failure
Parent terms: is a kidney failure
Child terms with annotated genes: hepatorenal syndrome (5); acute kidney tubular necrosis (12); Contrast-Induced Nephropathy (16); Kidney Reperfusion Injury (169)
